Organism: Mus musculus
Source: miEAA, NPInter mature

microRNAs (1):
- mmu-miR-290a-5p

microRNA set: Snora52
